Organism: Homo sapiens
Source: Enrichr library lncHUB lncRNA Co-Expression
Set type: genes whose expression correlates most with the named gene across public RNA-seq samples
Resource: https://amp.pharm.mssm.edu/lnchub/

Genes (100):
AGO3, ANKAR, ANKRD36, ANKRD36B, ANKRD61, ARID1B, ARL13A, ARL17A, ATAD2B, ATXN7, BAZ2B, BIRC6, BRWD1, BTBD18, C11orf65, C6orf163, CCDC192, CD160, CHI3L1, CHI3L2, CLHC1, EBLN2, EXOG, GCNT7, GDAP2,
GPR52, GPR82, HELZ, HMBOX1, INO80D, KMT2C, LCOR, LDHAL6A, MBD5, MDM4, N4BP2L2, NKTR, OCLM, OR9Q1, PHC3, POU5F2, PROX2, PRSS48, PSRC1, PUS7L, RC3H1, S100PBP, SHPRH, SMG1, SPATA31G1,
SPDYE1, SPDYE16, SPDYE2, SPDYE2B, SPDYE5, SPDYE6, SPDYE9, STIM2, STRIP1, TAS2R13, TAS2R19, TAS2R20, TAS2R3, TAS2R30, TAS2R31, TAS2R4, TAS2R43, TAS2R46, TAS2R50, TET2, TMPO, TMPPE, TNRC6B, TSSK4, TUT4,
TYW5, UBN2, USP45, VPS13C, WDPCP, YAF2, ZBTB37, ZNF124, ZNF207, ZNF26, ZNF333, ZNF451, ZNF460, ZNF484, ZNF493, ZNF506, ZNF519, ZNF562, ZNF708, ZNF724, ZNF782, ZNF808, ZNF81, ZNF852, ZNF891

Gene set: THOC7-AS1
